Organism: Homo sapiens
Source: Harmonizome dataset Pathway Commons Protein-Protein Interactions
Set type: interacting protein
Association: protein-protein associations from low-throughput or high-throughput protein-protein interaction data
Measurement: association by data aggregation

Genes (229):
HUWE1, TRIM50, RNF14, SYVN1, ZNRF4, TRIM38, RNF7, TRIM10, TICAM1, RNF135, ARIH2, USP9X, XIAP, TRIM39, FBXO7, BTRC, CD14, RMND5B, LTN1, CUL1, OTUB1, UBOX5, TRIM11, TRIM25, PDZRN3,
MAPT, TRAF6, MIB1, UFM1, RNF25, PRKCI, TRIM26, NSMCE1, BIRC8, AHCYL1, MDM2, RSPRY1, HERC4, NFX1, TRIM32, BARD1, RAG1, BIRC7, UBASH3B, BIRC3, RNF8, HSPA8, CBLB, DTX1, RNF103,
EGFR, RNF150, TRAIP, TRIM41, STAMBP, MARCHF3, MYLIP, UBA1, CPNE7, TRIM45, NHLRC1, CUL3, UBE3B, STAM2, F12, DTX3, LNX1, RNF181, FBXL3, BRCA1, KCMF1, LY96, UBXN7, RNF26, TRIM37,
UBE4A, AMFR, MID2, MARCHF7, SMURF1, EI24, CASP14, SIAH1, UBR5, TAX1BP3, NEDD4, FBXO2, SKP2, RNF138, TRIM55, VPS18, RNF4, WWP1, ELF3, RLIM, DTX3L, RNF10, UBA6, NEDD4L, ZNFX1,
CTNNB1, CHFR, DZIP3, RNF11, KLHL7, NEDD8, TRIM43, RNF38, TLR4, CADPS2, RPS27A, ZNRD2, TRIM2, EGF, MARCHF5, TRIM5, DCAF1, TRIM21, FBXW2, NFKBIA, PJA2, TOPORS, PJA1, TRIM23, IKBKG,
TRIM13, UHRF2, RNF166, UBQLN1, TTC1, TTC3, TRIM17, COP1, MDM4, UBE2V1, TIAL1, ARK2C, UBTD1, ING4, TRIM28, UBE4B, ZNRF2, RBX1, MAP3K1, RNF167, RIGI, UBE3C, RNF151, TXN, UBE2M,
ZNRF1, CBLC, CNOT4, RNF34, TRIM7, TRIM31, C10orf90, MGRN1, POLM, RNF122, TICAM2, RNF5, MKRN3, TP53, UBB, STK11, CDKN1B, TLR3, RNF115, RNF185, RNF2, SKP1, ZAP70, ITCH, MUL1,
STUB1, CDC20, UBC, RNF114, SMURF2, TRAF7, LRSAM1, RPS7, DDB1, RELA, RIPK1, CKS1B, RNF130, QSOX1, PELI1, UBE3A, RNF125, RPS17, BFAR, RNF126, UBE2D1, UBE2L3, RING1, ATCAY, MID1,
TRIM27, RNF13, SOCS6, ANAPC11, BIRC2, FZR1, RFWD3, EPS15, CBL, TRIM63, SIAH2, TRIM35, UBE2N, SNURF, MSH2, PRKN, RNFT1, RAF1, RNF186, RNF43, UFL1, RCHY1, TRIM36, RFFL, RNF111,
FBXO4, POLL, WWP2, TRIM8

Gene list: UBE2D2
ubiquitin-conjugating enzyme E2D 2. Regulated degradation of misfolded, damaged or short-lived proteins in eukaryotes occurs via the ubiquitin (Ub)-proteasome system (UPS). An integral part of the UPS system is the ubiquitination of target proteins and covalent linkage of Ub-containing proteins to form polymeric chains, marking them as targets for 26S proteasome-mediated degradation. Ubiquitination of proteins is mediated by a cascade of enzymes which includes E1 (ubiquitin activating), E2 (ubiquitin conjugating), and E3 (ubiquitin ligases) enzymes. This gene encodes a member of the E2 enzyme family. Substrates of this enzyme include the tumor suppressor protein p53 and peroxisomal biogenesis factor 5 (PEX5). Alternative splicing results in multiple transcript variants of this gene. [provided by RefSeq, May 2013] (NCBI Entrez Gene Database, 7322)
Link: http://www.ncbi.nlm.nih.gov/gene/7322
